Organism: Homo sapiens
Source: Human Phenotype Ontology gene annotations

Genes with this phenotype in their diseases (142):
- AGA (aspartylglucosaminidase): Aspartylglucosaminuria (ORPHA:93, occasional)
- AHDC1 (AT-hook DNA binding motif containing 1): AHDC1-related intellectual disability - obstructive sleep apnea - mild dysmorphism syndrome (OMIM:615829, 1/1)
- AK2 (adenylate kinase 2): Reticular dysgenesis (ORPHA:33355, very frequent)
- ANKRD11 (ankyrin repeat domain 11): 16q24.3 microdeletion syndrome (ORPHA:261250, occasional)
- APC2 (APC regulator of Wnt signaling pathway 2): Sotos syndrome (ORPHA:821, frequent)
- ARVCF (ARVCF delta catenin family member): 22q11.2 deletion syndrome (ORPHA:567, frequent)
- BAZ1B (bromodomain adjacent to zinc finger domain 1B): Williams syndrome (ORPHA:904, frequent)
- BLNK (B cell linker): Autosomal non-syndromic agammaglobulinemia (ORPHA:33110, very frequent)
- BORCS8 (BLOC-1 related complex subunit 8): neurodegeneration, infantile-onset, with optic atrophy and brain abnormalities (OMIM:620987, 1/1)
- BRWD1 (bromodomain and WD repeat domain containing 1): Primary ciliary dyskinesia (ORPHA:244, frequent)
- BTK (Bruton tyrosine kinase): X-linked agammaglobulinemia (ORPHA:47, very frequent)
- BUD23 (BUD23 rRNA methyltransferase and ribosome maturation factor): Williams syndrome (ORPHA:904, frequent)
- CARMIL2 (capping protein regulator and myosin 1 linker 2): severe combined immunodeficiency due to CARMIL2 deficiency (OMIM:618131, 2/7)
- CCDC39 (coiled-coil domain 39 molecular ruler complex subunit): Primary ciliary dyskinesia (ORPHA:244, frequent)
- CCDC40 (coiled-coil domain 40 molecular ruler complex subunit): Primary ciliary dyskinesia (ORPHA:244, frequent)
- CCNO (cyclin O): Primary ciliary dyskinesia (ORPHA:244, frequent)
- CD79A (CD79a molecule): Autosomal non-syndromic agammaglobulinemia (ORPHA:33110, very frequent)
- CD79B (CD79b molecule): Autosomal non-syndromic agammaglobulinemia (ORPHA:33110, very frequent)
- CFAP221 (cilia and flagella associated protein 221): Primary ciliary dyskinesia (ORPHA:244, frequent)
- CFAP298 (cilia and flagella associated protein 298): Primary ciliary dyskinesia (ORPHA:244, frequent)
- CFAP300 (cilia and flagella associated protein 300): ciliary dyskinesia, primary, 38 (OMIM:618063); Primary ciliary dyskinesia (ORPHA:244, frequent)
- CFAP45 (cilia and flagella associated protein 45): visceral heterotaxy 11 (OMIM:619608, 2/3)
- CFAP74 (cilia and flagella associated protein 74): Primary ciliary dyskinesia (ORPHA:244, frequent)
- CLIP2 (CAP-Gly domain containing linker protein 2): Williams syndrome (ORPHA:904, frequent)
- CLXN (calaxin): Primary ciliary dyskinesia (ORPHA:244, frequent)
- COMT (catechol-O-methyltransferase): 22q11.2 deletion syndrome (ORPHA:567, frequent)
- CPLX1 (complexin 1): Wolf-Hirschhorn syndrome (ORPHA:280, occasional)
- CTBP1 (C-terminal binding protein 1): Wolf-Hirschhorn syndrome (ORPHA:280, occasional)
- CTLA4 (cytotoxic T-lymphocyte associated protein 4): Granulomatosis with polyangiitis (ORPHA:900, occasional)
- DAW1 (dynein assembly factor with WD repeats 1): Primary ciliary dyskinesia (ORPHA:244, frequent)
- DNAAF1 (dynein axonemal assembly factor 1): Primary ciliary dyskinesia (ORPHA:244, frequent)
- DNAAF11 (dynein axonemal assembly factor 11): Primary ciliary dyskinesia (ORPHA:244, frequent)
- DNAAF19 (dynein axonemal assembly factor 19): Primary ciliary dyskinesia (ORPHA:244, frequent)
- DNAAF2 (dynein axonemal assembly factor 2): Primary ciliary dyskinesia (ORPHA:244, frequent); primary ciliary dyskinesia 10 (OMIM:612518, 3/3)
- DNAAF3 (dynein axonemal assembly factor 3): Primary ciliary dyskinesia (ORPHA:244, frequent)
- DNAAF4 (dynein axonemal assembly factor 4): Primary ciliary dyskinesia (ORPHA:244, frequent)
- DNAAF5 (dynein axonemal assembly factor 5): Primary ciliary dyskinesia (ORPHA:244, frequent)
- DNAAF6 (dynein axonemal assembly factor 6): ciliary dyskinesia, primary, 36, X-linked (OMIM:300991, 4/4); Primary ciliary dyskinesia (ORPHA:244, frequent)
- DNAH1 (dynein axonemal heavy chain 1): Primary ciliary dyskinesia (ORPHA:244, frequent)
- DNAH11 (dynein axonemal heavy chain 11): Primary ciliary dyskinesia (ORPHA:244, frequent)
- DNAH5 (dynein axonemal heavy chain 5): Primary ciliary dyskinesia (ORPHA:244, frequent)
- DNAH7 (dynein axonemal heavy chain 7): Primary ciliary dyskinesia (ORPHA:244, frequent)
- DNAH9 (dynein axonemal heavy chain 9): Primary ciliary dyskinesia (ORPHA:244, frequent)
- DNAI1 (dynein axonemal intermediate chain 1): primary ciliary dyskinesia 1 (OMIM:244400, 1/1); Primary ciliary dyskinesia (ORPHA:244, frequent)
- DNAI2 (dynein axonemal intermediate chain 2): primary ciliary dyskinesia 9 (OMIM:612444, 6/6); Primary ciliary dyskinesia (ORPHA:244, frequent)
- DNAJB13 (DnaJ heat shock protein family (Hsp40) member B13): Primary ciliary dyskinesia (ORPHA:244, frequent)
- DNAJC30 (DnaJ heat shock protein family (Hsp40) member C30): Williams syndrome (ORPHA:904, frequent)
- DNAL1 (dynein axonemal light chain 1): Primary ciliary dyskinesia (ORPHA:244, frequent); primary ciliary dyskinesia 16 (OMIM:614017, 3/3)
- DOCK8 (dedicator of cytokinesis 8): Combined immunodeficiency due to DOCK8 deficiency (ORPHA:217390, very frequent)
- DRC1 (dynein regulatory complex subunit 1): Primary ciliary dyskinesia (ORPHA:244, frequent)
- DRC2 (dynein regulatory complex subunit 2): Primary ciliary dyskinesia (ORPHA:244, frequent)
- DRC4 (dynein regulatory complex subunit 4): Primary ciliary dyskinesia (ORPHA:244, frequent)
- EIF4H (eukaryotic translation initiation factor 4H): Williams syndrome (ORPHA:904, frequent)
- ELN (elastin): Williams syndrome (ORPHA:904, frequent)
- FGFR2 (fibroblast growth factor receptor 2): Apert syndrome (OMIM:101200, 24/34)
- FKBP6 (FKBP prolyl isomerase family member 6 (inactive)): Williams syndrome (ORPHA:904, frequent)
- FMR1 (fragile X messenger ribonucleoprotein 1): Fragile X syndrome (ORPHA:908, very frequent)
- FOXJ1 (forkhead box J1): Primary ciliary dyskinesia (ORPHA:244, frequent)
- FOXN1 (forkhead box N1): T-cell immunodeficiency with thymic aplasia (ORPHA:83471, occasional)
- GAS2L2 (growth arrest specific 2 like 2): Primary ciliary dyskinesia (ORPHA:244, frequent)
- GATA2 (GATA binding protein 2): GATA2 deficiency spectrum (ORPHA:228423, frequent)
- GNB2 (G protein subunit beta 2): neurodevelopmental disorder with hypotonia and dysmorphic facies (OMIM:619503, 1/12)
- GP1BB (glycoprotein Ib platelet subunit beta): 22q11.2 deletion syndrome (ORPHA:567, frequent)
- GTF2I (general transcription factor IIi): Williams syndrome (ORPHA:904, frequent)
- GTF2IRD1 (GTF2I repeat domain containing 1): Williams syndrome (ORPHA:904, frequent)
- GTF2IRD2 (GTF2I repeat domain containing 2): Williams syndrome (ORPHA:904, frequent)
- HIRA (histone cell cycle regulator): 22q11.2 deletion syndrome (ORPHA:567, frequent)
- HLA-DPA1 (major histocompatibility complex, class II, DP alpha 1): Granulomatosis with polyangiitis (ORPHA:900, occasional)
- HLA-DPB1 (major histocompatibility complex, class II, DP beta 1): Granulomatosis with polyangiitis (ORPHA:900, occasional)
- HYDIN (HYDIN axonemal central pair apparatus protein): Primary ciliary dyskinesia (ORPHA:244, frequent)
- IGHM (immunoglobulin heavy constant mu): Autosomal non-syndromic agammaglobulinemia (ORPHA:33110, very frequent)
- IGLL1 (immunoglobulin lambda like polypeptide 1): Autosomal non-syndromic agammaglobulinemia (ORPHA:33110, very frequent)
- IL11RA (interleukin 11 receptor subunit alpha): craniosynostosis and dental anomalies (OMIM:614188, 1/2)
- IRF6 (interferon regulatory factor 6): Isolated cleft lip (ORPHA:199302, frequent)
- JMJD1C (jumonji domain containing 1C): 22q11.2 deletion syndrome (ORPHA:567, frequent)
- KAT6A (lysine acetyltransferase 6A): autosomal dominant intellectual disability-craniofacial anomalies-cardiac defects syndrome (OMIM:616268, 1/4)
- KDM6A (lysine demethylase 6A): Kabuki syndrome (ORPHA:2322, frequent)
- KMT2D (lysine methyltransferase 2D): Kabuki syndrome (ORPHA:2322, frequent)
- LETM1 (leucine zipper and EF-hand containing transmembrane protein 1): Wolf-Hirschhorn syndrome (ORPHA:280, occasional)
- LIMK1 (LIM domain kinase 1): Williams syndrome (ORPHA:904, frequent)
- LRRC56 (leucine rich repeat containing 56): Primary ciliary dyskinesia (ORPHA:244, frequent)
- LRRC8A (leucine rich repeat containing 8 VRAC subunit A): Autosomal non-syndromic agammaglobulinemia (ORPHA:33110, very frequent)
- MCIDAS (multiciliate differentiation and DNA synthesis associated cell cycle protein): Primary ciliary dyskinesia (ORPHA:244, frequent)
- METTL27 (methyltransferase like 27): Williams syndrome (ORPHA:904, frequent)
- MSX1 (msh homeobox 1): Isolated cleft lip (ORPHA:199302, frequent)
- NCF1 (neutrophil cytosolic factor 1): Williams syndrome (ORPHA:904, frequent)
- NECTIN1 (nectin cell adhesion molecule 1): Isolated cleft lip (ORPHA:199302, frequent)
- NEK10 (NIMA related kinase 10): Primary ciliary dyskinesia (ORPHA:244, frequent)
- NELFA (negative elongation factor complex member A): Wolf-Hirschhorn syndrome (ORPHA:280, occasional)
- NME5 (NME/NM23 family member 5): Primary ciliary dyskinesia (ORPHA:244, frequent)
- NME8 (NME/NM23 family member 8): Primary ciliary dyskinesia (ORPHA:244, frequent)
- NSD1 (nuclear receptor binding SET domain protein 1): Sotos syndrome (ORPHA:821, frequent)
- NSD2 (nuclear receptor binding SET domain protein 2): Wolf-Hirschhorn syndrome (ORPHA:280, occasional)
- NXN (nucleoredoxin): Autosomal recessive Robinow syndrome (ORPHA:1507, frequent)
- OCRL (OCRL inositol polyphosphate-5-phosphatase): Oculocerebrorenal syndrome of Lowe (ORPHA:534, occasional)
- ODAD1 (outer dynein arm docking complex subunit 1): Primary ciliary dyskinesia (ORPHA:244, frequent)
- ODAD2 (outer dynein arm docking complex subunit 2): Primary ciliary dyskinesia (ORPHA:244, frequent)
- ODAD3 (outer dynein arm docking complex subunit 3): Primary ciliary dyskinesia (ORPHA:244, frequent)
- ODAD4 (outer dynein arm docking complex subunit 4): primary ciliary dyskinesia 35 (OMIM:617092, 3/3); Primary ciliary dyskinesia (ORPHA:244, frequent)
- OFD1 (OFD1 centriole and centriolar satellite protein): Orofaciodigital syndrome type 1 (ORPHA:2750, occasional); Primary ciliary dyskinesia (ORPHA:244, frequent)
- PGM3 (phosphoglucomutase 3): PGM3-CDG (ORPHA:443811, frequent)
- PIGG (phosphatidylinositol glycan anchor biosynthesis class G (EMM blood group)): Wolf-Hirschhorn syndrome (ORPHA:280, occasional)
- PIGH (phosphatidylinositol glycan anchor biosynthesis class H): glycosylphosphatidylinositol biosynthesis defect 17 (OMIM:618010, 1/2)
- PIK3CD (phosphatidylinositol-4,5-bisphosphate 3-kinase catalytic subunit delta): Autosomal non-syndromic agammaglobulinemia (ORPHA:33110, very frequent)
- PIK3R1 (phosphoinositide-3-kinase regulatory subunit 1): Autosomal non-syndromic agammaglobulinemia (ORPHA:33110, very frequent)
- PRTN3 (proteinase 3): Granulomatosis with polyangiitis (ORPHA:900, occasional)
- PTPN22 (protein tyrosine phosphatase non-receptor type 22): Granulomatosis with polyangiitis (ORPHA:900, occasional)
- RAI1 (retinoic acid induced 1): Smith-Magenis syndrome (OMIM:182290, 1/2)
- RFC2 (replication factor C subunit 2): Williams syndrome (ORPHA:904, frequent)
- ROR2 (ROR family WNT receptor 2): Autosomal recessive Robinow syndrome (ORPHA:1507, frequent)
- RPGR (retinitis pigmentosa GTPase regulator): Primary ciliary dyskinesia (ORPHA:244, frequent)
- RREB1 (ras responsive element binding protein 1): 22q11.2 deletion syndrome (ORPHA:567, frequent)
- RSPH1 (radial spoke head component 1): Primary ciliary dyskinesia (ORPHA:244, frequent)
- RSPH3 (radial spoke head 3): Primary ciliary dyskinesia (ORPHA:244, frequent)
- RSPH4A (radial spoke head component 4A): Primary ciliary dyskinesia (ORPHA:244, frequent)
- RSPH9 (radial spoke head component 9): primary ciliary dyskinesia 12 (OMIM:612650, 8/12); Primary ciliary dyskinesia (ORPHA:244, frequent)
- RUNX2 (RUNX family transcription factor 2): Cleidocranial dysplasia (ORPHA:1452, frequent)
- SEC24C (SEC24 homolog C, COPII component): 22q11.2 deletion syndrome (ORPHA:567, frequent)
- SHARPIN (SHANK associated RH domain interactor): autoinflammation with episodic fever and immune dysregulation (OMIM:620795, 1/2)
- SLC25A12 (solute carrier family 25 member 12): developmental and epileptic encephalopathy, 39 (OMIM:612949, 1/2)
- SPAG1 (sperm associated antigen 1): Primary ciliary dyskinesia (ORPHA:244, frequent)
- SPEF2 (sperm flagellar and cilia associated 2): Primary ciliary dyskinesia (ORPHA:244, frequent)
- SPI1 (Spi-1 proto-oncogene): Autosomal non-syndromic agammaglobulinemia (ORPHA:33110, very frequent)
- STAT3 (signal transducer and activator of transcription 3): Autosomal dominant hyper-IgE syndrome due to STAT3 deficiency (ORPHA:2314, frequent)
- STK36 (serine/threonine kinase 36): Primary ciliary dyskinesia (ORPHA:244, frequent)
- STX1A (syntaxin 1A): Williams syndrome (ORPHA:904, frequent)
- TAF1 (TATA-box binding protein associated factor 1): intellectual developmental disorder, X-linked, syndromic 33 (OMIM:300966, 6/10); X-linked intellectual disability-global development delay-facial dysmorphism-sacral caudal remnant syndrome (ORPHA:480907, frequent)
- TAF11 (TATA-box binding protein associated factor 11): Isolated cleft lip (ORPHA:199302, frequent)
- TAP1 (transporter 1, ATP binding cassette subfamily B member): MHC class I deficiency 1 (OMIM:604571)
- TBL2 (transducin beta like 2): Williams syndrome (ORPHA:904, frequent)
- TBX1 (T-box transcription factor 1): 22q11.2 deletion syndrome (ORPHA:567, frequent)
- TBX4 (T-box transcription factor 4): 17q23.1q23.2 microdeletion syndrome (ORPHA:261279, occasional)
- TCF3 (transcription factor 3): Autosomal non-syndromic agammaglobulinemia (ORPHA:33110, very frequent)
- TGDS (TDP-glucose 4,6-dehydratase): Pierre-Robin sequence-Manzke dysostosis-clinodactyly of the index finger syndrome (ORPHA:1388, frequent)
- TMEM270 (transmembrane protein 270): Williams syndrome (ORPHA:904, frequent)
- TP63 (tumor protein p63): Isolated cleft lip (ORPHA:199302, frequent)
- TP73 (tumor protein p73): ciliary dyskinesia, primary, 47, and lissencephaly (OMIM:619466)
- TTC12 (tetratricopeptide repeat domain 12): Primary ciliary dyskinesia (ORPHA:244, frequent)
- UFD1 (ubiquitin recognition factor in ER associated degradation 1): 22q11.2 deletion syndrome (ORPHA:567, frequent)
- VPS37D (VPS37D subunit of ESCRT-I): Williams syndrome (ORPHA:904, frequent)
- WAS (WASP actin nucleation promoting factor): Wiskott-Aldrich syndrome (ORPHA:906, very frequent)
- ZMYND10 (zinc finger MYND-type containing 10): Primary ciliary dyskinesia (ORPHA:244, frequent)

Phenotype: Chronic otitis media
Chronic otitis media refers to fluid, swelling, or infection of the middle ear that does not heal and may cause permanent damage to the ear.
Identifier: HP:0000389
Synonyms: Chronic infections of the middle ear; Otitis media, chronic
Parent terms: is a Otitis media
